Organism: Homo sapiens
Source: Enrichr library Rare Diseases AutoRIF ARCHS4 Predictions
Set type: genes associated with a disease
Resource: https://amp.pharm.mssm.edu/geneshot/

Genes (200):
DOCK6, SOX13, GAA, FLNB, ATRN, TSPAN14, IGSF3, ARHGAP35, SLC12A1, SACK1H, TEAD2, SLC39A14, DAG1, UMOD, FGFR1, SEMA3F, MIDN, BOK, PLEKHG3, WWC1, SIN3B, FKBP10, LAMP1, TMEM127, NFE2L1,
CEMIP2, CEP170B, CPD, MOGS, TMEM63B, MMP15, SERPINH1, ADGRF4, LDLR, LAMC1, TNRC18, CDC42EP4, COL17A1, SREBF1, PHRF1, LASP1, LRP1, IGF2R, KIRREL1, IRF6, GPT2, MCAM, NOTCH3, SEMA4B, SULF2,
MAVS, POR, CHST3, SLC12A7, H6PD, SH3BP4, APLP2, LSS, ALDH4A1, SLC12A4, PROM2, TBC1D16, SLC38A10, JAG1, MYO1C, CELSR1, CNOT12, APP, ZNF219, SLC9A1, BCL9L, EFS, INTS1, TMEM132A, PTK7,
COL4A5, ANO6, CD151, MEGF8, AKT1, DSP, PTPRS, ARHGEF40, CTNNA1, BMP1, ADAMTS7, DDR1, HDLBP, FASN, VGLL4, SOX2, JUP, BCAM, SEMA4C, AQP2, CIC, SSH3, FLNA, SH3PXD2B, DAB2IP,
NID1, TM9SF4, ARHGEF17, CDC42BPB, SERINC2, EPS8L2, TENM3, PTPRF, SDC1, SOX9, COL27A1, EXTL3, IFFO2, PLXNB1, ACTN4, PC, SCRIB, PCDH1, EPHB4, ACSS3, MYH9, PTPRK, AFDN, LRP5, VAV2,
ADCY6, FNDC3B, ITGB5, KCNJ1, LLGL1, NECTIN2, TTYH3, PLCG1, MYO1B, C4A, AJUBA, PLXNA1, CDH1, GALNT2, LAMB2, INTS3, PKP1, OBSL1, HS6ST1, TRIM8, NCOR2, NDST1, INPPL1, MICALL1, IGFBP2,
COL18A1, IRS1, CHPF, ERGIC1, ARAP3, SKI, PERP, CELSR2, LAMA5, AGRN, SACK1G, GPR107, ALS2CL, FADS2, RRBP1, CLDN1, ERF, NECTIN1, SELENON, COL4A2, COBLL1, SNX33, ZSWIM8, ECE1, RXRA,
CDH16, CDC42BPG, NUMA1, SEPTIN9, TRIM29, GPC1, YAP1, TINAGL1, NHSL3, PKP3, PRR12, PLXNB2, CD276, JUN, LRIG1, CTNND1, TAOK2, GANAB, LRP10, SEC16A, CDH3, STRN4, LSR, BCAR1, MDFI

Set: Spondylocostal dysostosis 4
